RTF1 (Homo sapiens): relations recorded in MSigDB transcription factor motif sets

RTF1 has its expression controlled by E2F1; GATA3; KLF12; LEF1; MAZ; NRF1; PAX3; SP1; SP3; TFDP1.